Organism: Homo sapiens
Source: Harmonizome dataset Reactome Pathways 2024
Set type: pathway
Association: protein-pathway associations from curated pathways
Measurement: association by literature curation

Genes (8):
ARAF, BRAF, MRAS, PPP1CB, PPP1CC, RAF1, SHOC2, YWHAB

Set: Gain-of-function MRAS complexes activate RAF signaling
Link: https://reactome.org/PathwayBrowser/#/R-HSA-9726842
